Compound: CONESSINE
Species: Homo sapiens
Database: DGIdb

Targets (4):
- HRH3 (histamine receptor H3): inhibitor; GuideToPharmacology
- HRH4 (histamine receptor H4): inhibitor; GuideToPharmacology
- HRH2 (histamine receptor H2): inhibitor; GuideToPharmacology
- HRH1 (histamine receptor H1): inhibitor; GuideToPharmacology
